Gene list: CD3 deficiency
Species: Homo sapiens
Database: Enrichr library Rare Diseases GeneRIF ARCHS4 Predictions
Set type: genes associated with a disease
Resource: https://www.ncbi.nlm.nih.gov/gene/about-generif

Genes (200):
TRIM22, EFHD2, FGR, CYBA, DENND1C, TNIP1, IL16, RASA3, NOD2, DEF6, OSCAR, PRKCH, CYTH4, LCP2, PIK3CD, LILRB3, IL10RA, PPP1R18, SASH3, PLCB2, ARHGAP25, IRF1, JAK3, CASP4, TAP1,
NINJ1, MYO1F, ITGAX, SH3BP1, GBP2, TGFB1, TNFRSF14, RHOG, DOCK8, COTL1, SIGLEC9, RNF166, DOCK2, JAML, GIMAP5, ARHGAP4, SIPA1, VSIR, TLR2, PPM1M, LGALS9, ARHGAP45, UNC93B1, ETS1, STK4,
ARHGAP9, LRCH4, CSK, PTPN6, CCDC88B, PLEKHO2, CSF2RB, PARVG, RAC2, DOK2, LAPTM5, HELZ2, OGFR, ISG20, TMC6, IRF9, NCKAP1L, ADORA2A, TCIRG1, LCP1, GRK2, CYTH1, RPS6KA1, ARAP1, ARRB2,
STX11, RIN3, TRAF1, RASSF5, SPI1, MAN2B1, RGS14, PTK2B, NCF1B, KLF13, VASP, BCL3, PCED1B, SUN2, SELPLG, GMIP, LIMD2, CD4, FMNL1, PRKCD, CD53, APOBR, ABTB1, DPEP2, CD247,
PTPRC, EHD1, RASGRP2, LITAF, ARPC1B, FGD3, IL4R, ZAP70, RELB, MX2, GIMAP4, HCLS1, AOAH, STXBP2, SECTM1, PARP10, TRAF3IP3, STK10, NFKB1, GPSM3, STAT6, PILRA, TMC8, HLA-C, LPXN,
WAS, BTN3A1, MYD88, PSD4, NBEAL2, RASAL3, IKZF1, ICAM3, GIMAP1-GIMAP5, NADK, AKNA, ARHGAP30, TFEB, PIK3R5, BTN3A3, TNFRSF1B, SBNO2, NLRC5, CDC42SE1, MOB3A, ELF4, TYK2, MYO1G, RAPGEF1, LYN,
ADAM8, EHBP1L1, THEMIS2, ARID5A, TBC1D10C, LSP1, SHKBP1, TYMP, RUNX3, HLA-A, HLA-B, WIPF1, CCR5, EVI2B, NFAM1, NCF1C, CARD11, ITGAL, B2M, HCK, CORO1A, NCF1, LILRB2, CD48, IL17RA,
DENND2D, PSTPIP1, APBB1IP, CORO7, TNFAIP8, ARHGEF1, HLA-E, TAGAP, CTSS, TRIM25, GNAI2, SMAP2, ADGRE5, NFKB2, CD3E, GRK6, TLR8, ADCY7, MYO9B, ARHGAP27, VAV1, MGAT1, IL2RG, LILRB1, NCF2
